# 18794103-Table1

Organism: Homo sapiens
Source: Harmonizome dataset GeneSigDB Published Gene Signatures
Set type: PubMedID
Association: gene-PubMedID associations by PubMedID of publication reporting gene signature
Measurement: association by data aggregation

Genes (14):
- SAMD9L (sterile alpha motif domain containing 9 like)
- CD274 (CD274 molecule)
- IFIT3 (interferon induced protein with tetratricopeptide repeats 3)
- CXCL10 (C-X-C motif chemokine ligand 10)
- CCL8 (C-C motif chemokine ligand 8)
- CASP4 (caspase 4)
- NCOA7 (nuclear receptor coactivator 7)
- IFIT1 (interferon induced protein with tetratricopeptide repeats 1)
- IL6 (interleukin 6)
- GBP1 (guanylate binding protein 1)
- TAGAP (T cell activation RhoGTPase activating protein)
- IFIH1 (interferon induced with helicase C domain 1)
- CH25H (cholesterol 25-hydroxylase)
- SOCS2 (suppressor of cytokine signaling 2)

Study: PMID:18794103
Link: http://genesigdb.org/genesigdb/signaturedetail.jsp?signatureId=18794103-Table1
